Organism: Homo sapiens
Source: Probes & Drugs

Targets (7):
- CYP3A4 (cytochrome P450 family 3 subfamily A member 4): biochemical pActivity 4.7
- MAPT (microtubule associated protein tau): biochemical pActivity 4.6
- CYP1A2 (cytochrome P450 family 1 subfamily A member 2): biochemical pActivity 5.55
- CYP2C9 (cytochrome P450 family 2 subfamily C member 9): biochemical pActivity 5.0
- CYP2C19 (cytochrome P450 family 2 subfamily C member 19): biochemical pActivity 4.9
- ALDH1A1 (aldehyde dehydrogenase 1 family member A1): biochemical pActivity 4.95
- CYP2D6 (cytochrome P450 family 2 subfamily D member 6 (gene/pseudogene)): biochemical pActivity 4.6

Compound: PD234014
